# nuclear localization sequence binding

Organism: Homo sapiens
Source: miEAA, miRPathDB GO Molecular function mature

microRNAs (2):
- hsa-miR-381-3p
- hsa-miR-5004-5p
